Organism: Schizosaccharomyces pombe
Source: PomBase single-locus phenotype annotations

Genes whose perturbation gives this phenotype (51):
- cdc10 (DNA-binding transcription factor, MBF transcription factor complex subunit Cdc10): cdc10-V50 (amino_acid_mutation, Not assayed or wild type, Flow cytometry data) PMID:23986474
- cdc13 (G2/M B-type cyclin Cdc13): cdc13-117 (amino_acid_mutation, Not assayed or wild type, microscopy) PMID:3428262; cdc13+ (wild_type, Knockdown, Flow cytometry data) PMID:12093738
- cdc14 (SIN component Cdc14): cdc14+ (wild_type, Overexpression, Flow cytometry data) PMID:8334307
- cdc17 (ATP-dependent DNA replication ligase Cdc17): cdc17-K42 (amino_acid_mutation, Not assayed or wild type, Substance quantification) PMID:6943408; cdc17-M75 (amino_acid_mutation, Not assayed or wild type, Substance quantification) PMID:6943408; cdc17-L16 (amino_acid_mutation, Not assayed or wild type, Substance quantification) PMID:6943408
- cdc18 (MCM loader): cdc18-K46 (unknown, Not assayed or wild type, Flow cytometry data) PMID:7700230; cdc18-47 (amino_acid_mutation, Not assayed or wild type, Flow cytometry data) PMID:11030343; cdc18-ts1 (amino_acid_mutation, Not assayed or wild type, Flow cytometry data) PMID:11030343; 6 more
- cdc2 (cyclin-dependent protein kinase Cdk1/Cdc2): cdc2-DL5 (amino_acid_mutation, Overexpression, Flow cytometry data) PMID:2038306; cdc2-L7 (amino_acid_mutation, Not assayed or wild type, Flow cytometry data) PMID:1655416; cdc2-DL41 (amino_acid_mutation, Overexpression, Flow cytometry data) PMID:7774573; 1 more
- cdc23 (MCM-associated protein Mcm10): cdc23-M36 (amino_acid_mutation, Not assayed or wild type, Flow cytometry data) PMID:11606526
- cdc24 (DNA replication protein Cdc24): cdc24-G1 (nucleotide_mutation, Not assayed or wild type, Flow cytometry data) PMID:9649516; cdc24-M38 (partial_amino_acid_deletion, Not assayed or wild type, Substance quantification) PMID:6943408; cdc24-M44 (unknown, Not assayed or wild type, Substance quantification) PMID:6943408
- cdc25 (protein tyrosine phosphatase Cdc25): cdc25-22 (amino_acid_mutation, Not assayed or wild type, Flow cytometry data) PMID:9108295
- cdc5 (splicing factor Cdc5): cdc5-120 (unknown, Not assayed or wild type, Flow cytometry data) PMID:8313892; cdc5delta (deletion, Flow cytometry data) PMID:8313892
- cdc6 (DNA-directed DNA polymerase delta Cdc6): pol3-T2 (fusion_or_chimera, Not assayed or wild type, Flow cytometry data) PMID:15173383; cdc6-23 (amino_acid_mutation, Not assayed or wild type, Flow cytometry data) PMID:9108295; cdc6-C1040A (amino_acid_mutation, Not assayed or wild type, Flow cytometry data) PMID:15173383; 1 more
- cdr2 (serine/threonine protein kinase Cdr2): cdr2delta (deletion, Flow cytometry data) PMID:9843577
- chk1 (protein kinase Chk1): chk1+ (wild_type, Overexpression, Flow cytometry data) PMID:9034337
- cmk2 (MAPK-activated protein kinase Cmk2): cmk2+ (wild_type, Overexpression, microscopy) PMID:12135745
- dim1 (U4/U6-U5 snRNP complex subunit Dim1): dim1-35 (amino_acid_mutation, Not assayed or wild type, Other) PMID:9182666
- dna2 (DNA replication endonuclease-helicase Dna2): dna2::ura4+ (disruption, Null, Flow cytometry data) PMID:10880469; dna2-C1 (amino_acid_mutation, Not assayed or wild type, Flow cytometry data) PMID:10880469; dna2-C2 (amino_acid_mutation, Not assayed or wild type, Flow cytometry data) PMID:10880469; 1 more
- drc1 (DNA replication preinitiation complex assembly protein): drc1-T111A (amino_acid_mutation, Not assayed or wild type, Flow cytometry data) PMID:21593208; drc1delta (deletion, Flow cytometry data) PMID:21593208
- hsk1 (Dbf4(Dfp1)-dependent protein kinase Hsk1): hsk1-89 (amino_acid_mutation, Not assayed or wild type, Flow cytometry data) PMID:11359920
- liz1 (plasma membrane pantothenate transmembrane transporter Liz1): liz1- (unknown, Not assayed or wild type, microscopy) PMID:9950674
- mcb1 (mini-chromosome maintenance complex-binding protein mcb1): mcb1-D2 (partial_amino_acid_deletion, Not assayed or wild type, Other) PMID:21813639; mcb1-D22 (amino_acid_deletion_and_mutation, Not assayed or wild type, Other) PMID:21813639; mcb1delta (deletion, Other direct assay) PMID:21813639
- mcl1 (DNA polymerase alpha accessory factor Mcl1): mcl1-102 (amino_acid_insertion_and_deletion, Not assayed or wild type, Flow cytometry data) PMID:15915339
- mcm2 (MCM DNA helicase complex subunit Mcm2): cdc19-P1 (amino_acid_mutation, Not assayed or wild type, Flow cytometry data) PMID:7876346; nda1-KM376 (unknown, Not assayed or wild type, Flow cytometry data) PMID:7876346
- mcm4 (MCM DNA helicase complex subunit Mcm4): cdc21-M68 (unknown, Not assayed or wild type, Flow cytometry data) PMID:1454522; cdc21-M68 (unknown, Not assayed or wild type, microscopy) PMID:18180284
- mcm7 (DNA replication licensing factor Mcm7): mcm7delta::his3+ (disruption, Null, Flow cytometry data) PMID:11606526
- mtf1 (RNA polymerase-specificity factor Mtf1): mtf1+ (wild_type, Overexpression, Flow cytometry data) PMID:21138961
- nak1 (PAK-like kinase Nak1): nak1+ (wild_type, Knockdown, Flow cytometry data) PMID:12427731
- noc3 (Noc2p-Noc3p complex subunit Noc3): noc3-IIPGY-271-AAAAA (amino_acid_mutation, Not assayed or wild type, Flow cytometry data) PMID:18606828
- orc5 (origin recognition complex subunit Orc5): orc5-H37 (amino_acid_mutation, Not assayed or wild type, Flow cytometry data) PMID:18414064; orc5-H19 (amino_acid_mutation, Not assayed or wild type, Flow cytometry data) PMID:18414064
- pcn1 (DNA polymerase delta processivity factor): pcn1-3 (amino_acid_mutation, Not assayed or wild type, Flow cytometry data) PMID:9563836
- pfh1 (DNA repair and recombination protein): pfh1delta (deletion, Flow cytometry data) PMID:12058079; pfh1-R20 (nucleotide_mutation, Not assayed or wild type, Flow cytometry data) PMID:12409464
- pim1 (RCC1 family Ran GEF): pim1-46 (unknown, Not assayed or wild type, Flow cytometry data) PMID:1855255
- pob1 (Boi family protein): pob1-664 (unknown, Not assayed or wild type, Flow cytometry data) PMID:10436025
- prp1 (U4/U6-U5 snRNP complex subunit Prp1): prp1-4 (amino_acid_mutation, Not assayed or wild type, Flow cytometry data) PMID:11252721
- prp12 (U2 snRNP-associated protein): prp12-1 (nucleotide_mutation, Not assayed or wild type, Flow cytometry data) PMID:11350031
- prp2 (U2 small nuclear RNA auxiliary factor small subunit, U2AF-59): mis11-453 (amino_acid_mutation, Not assayed or wild type, Flow cytometry data) PMID:10923022; prp2-2 (amino_acid_mutation, Not assayed or wild type, Flow cytometry data) PMID:10923022; prp2-C387Y (amino_acid_mutation, Not assayed or wild type, Flow cytometry data) PMID:11252721; 1 more
- prp31 (U4/U6-U5 snRNP complex subunit Prp31): prp31-E1 (unknown, Not assayed or wild type, Flow cytometry data) PMID:10871341
- prp4 (serine/threonine protein kinase Prp4): prp4-K188I (amino_acid_mutation, Overexpression, Flow cytometry data) PMID:11252721
- prp5 (Prp19 complex WD repeat protein Prp5): prp5-1 (unknown, Not assayed or wild type, Flow cytometry data) PMID:9745017
- rad21 (mitotic cohesin complex non-SMC subunit Rad21): rad21-K1 (unknown, Not assayed or wild type, Flow cytometry data) PMID:11359920
- rad50 (DNA repair protein Rad50): rad50delta (deletion, Flow cytometry data) PMID:11726502
- rae1 (nucleoporin Rae1): rae1+ (wild_type, Knockdown, Flow cytometry data) PMID:9301023
- rst2 (DNA-binding transcription factor, glucose starvation sensing, Rst2): rst2+ (wild_type, Overexpression, Flow cytometry data) PMID:29316864; rst2-C2H2delta (partial_amino_acid_deletion, Overexpression, Flow cytometry data) PMID:29316864
- sds21 (serine/threonine protein phosphatase PP1 catalytic subunit Sds21): sds21-TPPR (amino_acid_insertion_and_deletion, Overexpression, cell growth assay) PMID:7957097
- sld3 (DNA replication pre-initiation complex subunit Sld3): sld3-5A (amino_acid_mutation, Not assayed or wild type, Flow cytometry data) PMID:21593208
- snu66 (U4/U5/U6 small nuclear ribonucleoprotein complex subunit Snu66): snu66delta (deletion, Flow cytometry data) PMID:15620657
- sod1 (superoxide dismutase Sod1): sod1+ (wild_type, Knockdown, Flow cytometry data) PMID:12359231
- spd1 (ribonucleotide reductase (RNR) inhibitor): spd1+ (wild_type, Overexpression, Flow cytometry data) PMID:8887552
- spg1 (GTPase Spg1): spg1+ (wild_type, Overexpression, Flow cytometry data) PMID:9203579
- spp1 (DNA primase catalytic subunit Spp1): spp1delta (deletion, Flow cytometry data) PMID:11160827
- spp2 (DNA primase large subunit Spp2): spp2-9 (unknown, Not assayed or wild type, Flow cytometry data) PMID:11027257; spp2delta (deletion, Flow cytometry data) PMID:11027257
- ssp1 (calcium/calmodulin-dependent (CaMKK) protein kinase Ssp1): ssp1-31 (unknown, Not assayed or wild type, Flow cytometry data) PMID:7628434

Further genes annotated to more specific terms (4):
mcm3 mcm6 rum1 mcm5

Phenotype: abnormal mitotic cell cycle arrest with replicated DNA
A cellular process phenotype in which progression through the mitotic cell cycle is arrested when cells have replicated genomic DNA, under conditions where arrest does not normally occur.
Identifier: FYPO:0000444
Synonyms: abnormal mitotic cell cycle arrest with replicated DNA during vegetative growth
Parent terms: is a abnormally arrested mitotic cell cycle progression
Child terms with annotated genes: inviable after spore germination, without cell division, cell cycle arrest with replicated DNA (6); abnormal negative regulation of DNA replication initiation resulting in complete rereplication, with mitotic cell cycle arrest (2)
